GO term: tRNA 3'-terminal CCA addition
Species: Macaca mulatta
Database: Gene Ontology annotations
Description: Post-transcriptional addition of the terminal 3' CCA sequence to a tRNA which does not encode this sequence within the primary transcript. CCA addition proceeds by the sequential addition of CTP, CTP, and then ATP to the 3' end of the tRNA, yielding a diphosphate with each nucleotide addition.
Identifier: GO:0001680
Parent terms: is a tRNA 3'-end processing
Aspect: biological process
Evidence codes: IBA biological aspect of ancestor; IEA electronic annotation

Genes annotated directly (3):
- HSD17B10 (hydroxysteroid 17-beta dehydrogenase 10): involved in, IEA
- TRMT10C (tRNA methyltransferase 10C, mitochondrial RNase P subunit): involved in, IEA
- TRNT1 (tRNA nucleotidyl transferase 1): involved in, IBA; IEA
